# ZNF787 (zinc finger protein 787)

Organism: Homo sapiens
Source: ChEA3 tissue library, other lower GI
Content: genes co-expressed with the factor in samples of this tissue

Co-expressed genes (300):
CRIP1, FAM174C, MIF, SLC25A10, ASPSCR1, CRIP2, ID1, SAMD10, MIEN1, HOXB5, GIPC1, FAM234A, ARSA, GCAT, EDF1, H2AJ, SMIM22, WDR13, LYPLA2, ATP6V0B, TSTD1, CIB1, LRWD1, COX5B, ZDHHC12,
DYNC2I2, RAD9A, YIPF2, NHERF2, GPX1, GNB2, KRTCAP3, PHYHD1, TUBB4B, AL928654.7, CHMP2A, GFUS, ATP5F1E, BRICD5, AURKAIP1, CDK2AP2, STXBP2, MAGIX, C19orf53, PRR7, CPTP, BLOC1S1, DCXR, POLRMT, CYB5A,
TALDO1, UBL5, NDUFV3, GNG5, MUC1, CITED4, RALY, SELENOS, ATP5ME, GUK1, MRPL41, DDRGK1, KIF22, C19orf25, NDUFA3, MT1X, PTGES2, SURF1, MVB12A, TMEM208, TSPO, METTL26, INPP5K, ATP5F1D, ACTMAP,
ISG20, HINT1, COQ4, ARF5, COX17, TMSB10, DDT, RCE1, GPR108, UBXN11, ZSWIM4, FAAP20, UQCR10, S100A11, TECR, CIAO3, BCAP31, C1orf122, COPE, MPND, WFDC2, FKBP2, NDUFA2, FAM50A, RAB25,
ZNF524, ECHS1, TRAPPC5, PMM1, DTX2, YJU2B, CORO1B, MT1F, COX6A1, ATAD3A, FKBP8, NMRAL1, IGHMBP2, BRF1, SSNA1, NOP10, IFI27, CLTB, UQCRQ, C19orf33, ZNHIT1, PET100, TMEM134, NUDT14, KRT19,
TMEM219, MED16, WDR83, PRDX5, NAGLU, CLDN3, MCRS1, NR1H2, HSF1, PRKRIP1, SDF2L1, OCEL1, SERINC2, PPDPF, DPP7, SERF2, ZFPL1, CDK11B, ATP5IF1, E4F1, TMEM141, ERP29, SCAMP4, MTCO2P22, NDUFA7,
MRPL52, EIF3CL, GADD45GIP1, TIMM17B, CAPS, RPS19BP1, TXNDC17, VAMP8, TM7SF2, AP2A2, SH3BGRL3, PSENEN, RASSF7, NELFE, PWWP2B, MRPL38, MRPL54, OXLD1, CFAP119, PEX39, COX7A2, MAP2K7, EIF1, NPDC1, PRKD2,
SURF6, STK32C, COA3, COX4I1, CSTB, TMEM258, DLX5, NDUFA13, IRF7, HDHD3, ROMO1, HMG20B, NDUFS5, ABCF1, HSPBP1, GMPPB, ZFYVE19, PLPP2, SCGB2A1, RFX1, DYNLRB1, PDAP1, TST, LTBR, SH3GLB2,
PCBD1, METTL25B, IDH2, SYCE1L, EML2, PTPA, SSR4, SELENOO, ADRM1, SIGIRR, CIMAP1B, ARL4D, VPS28, SVIP, TMA7, FAU, ALKBH7, MPST, NICOL1, CIMIP2A, SYNGR2, TMC4, UCP2, NDUFC2-KCTD14, SLC75A1,
FASTK, NFKBIB, SLC33A2, PSMC5, SHARPIN, DDX54, SELENOW, GALE, CISD3, BCAT2, TLCD1, BNIP3P37, PSMG3, MED25, THOC6, ORMDL2, CACFD1, EIF4E2, NR2F6, COA8, ELOB, AP1M2, OCIAD2, RHBDD3, SMARCA4,
CCHCR1, C11orf98, BAIAP2, COX7C, ANKRD37, GPAA1, XAB2, DPM3, SCGB1D4, ANAPC15, EBP, ATP5MF, SPOUT1, KRTCAP2, ATP5MK, NAPRT, DRC7, ALG12, MAP2K3, ODAD4, DUSP23, POLR2J, SIL1, RNF208, LSM4,
PHB1, NUDT8, FBXL15, CREB3L1, PTCD1, HMOX2, MRPS26, RHBDD2, RPS15, DEDD2, ATP6V1G1, BRD4, LPAR2, CFAP77, TCF25, RP11-435I10.4, MAN1B1, CST3, HOXB7, GPX4, DPY30, OST4, RANBP3, ZNF513, CLPTM1L
